Organism: Homo sapiens
Source: DisGeNET, curated associations
Class: Finding

Associated genes (5):
- ABAT (4-aminobutyrate aminotransferase): score 0.30; CTD; 1 papers
- CHRNB2 (cholinergic receptor nicotinic beta 2 subunit): score 0.30; CTD; 1 papers
- PMP22 (peripheral myelin protein 22): score 0.30; CTD; 1 papers
- ATXN7 (ataxin 7): score 0.30; CTD; 1 papers
- TTPA (alpha tocopherol transfer protein): score 0.30; CTD; 1 papers

Disease: Reflex, Ankle, Absent
UMLS: C0558845
